cellular response to unfolded protein
Xenopus laevis, Gene Ontology annotations

Any process that results in a change in state or activity of a cell (in terms of movement, secretion, enzyme production, gene expression, etc.) as a result of an unfolded protein stimulus.

Identifier: GO:0034620
Parent terms: is a response to unfolded protein; is a cellular response to topologically incorrect protein
Child terms with annotated genes: endoplasmic reticulum unfolded protein response (12)
Aspect: biological process
Evidence codes: IEA electronic annotation

Genes annotated directly (3):
- hspb8.L (heat shock protein family B (small) member 8 L homeolog): acts upstream of or within, IEA
- hspb8.S (heat shock protein family B (small) member 8 S homeolog): acts upstream of or within, IEA
- rhbdd1.L (rhomboid domain containing 1 L homeolog): acts upstream of or within, IEA

Further genes annotated to more specific terms (12):
- eif2s1.S (eukaryotic translation initiation factor 2 subunit alpha S homeolog)
- erlec1.L (endoplasmic reticulum lectin 1 L homeolog)
- erlec1.S (endoplasmic reticulum lectin 1 S homeolog)
- ern1.L (endoplasmic reticulum to nucleus signaling 1 L homeolog)
- ern1.S (endoplasmic reticulum to nucleus signaling 1 S homeolog)
- ern2.L (endoplasmic reticulum to nucleus signaling 2 L homeolog)
- ern2.S (endoplasmic reticulum to nucleus signaling 2 S homeolog)
- os9.L (osteosarcoma amplified 9, endoplasmic reticulum lectin L homeolog)
- os9.S (osteosarcoma amplified 9, endoplasmic reticulum lectin S homeolog)
- vapb.S (VAMP (vesicle-associated membrane protein)-associated protein B and C S homeolog)
- xbp1.L (X-box binding protein 1 L homeolog)
- yod1.L (YOD1 deubiquitinase L homeolog)
